Organism: Homo sapiens
Source: Harmonizome dataset HMDB Metabolites of Enzymes
Set type: metabolite
Association: protein-metabolite associations by manual literature curation
Measurement: association by literature curation

Genes (39):
- B3GALT5 (beta-1,3-galactosyltransferase 5)
- B3GNT5 (UDP-GlcNAc:betaGal beta-1,3-N-acetylglucosaminyltransferase 5)
- CD1A (CD1a molecule)
- CD1B (CD1b molecule)
- CD1C (CD1c molecule)
- CD1D (CD1d molecule)
- CD1E (CD1e molecule)
- CPTP (ceramide-1-phosphate transfer protein)
- GBA2 (glucosylceramidase beta 2)
- GBGT1 (globoside alpha-1,3-N-acetylgalactosaminyltransferase 1 (FORS blood group))
- GLTP (glycolipid transfer protein)
- GLTPD2 (glycolipid transfer protein domain containing 2)
- GM2A (ganglioside GM2 activator)
- GPAA1 (glycosylphosphatidylinositol anchor attachment 1)
- LBP (lipopolysaccharide binding protein)
- NPC2 (NPC intracellular cholesterol transporter 2)
- PIGA (phosphatidylinositol glycan anchor biosynthesis class A)
- PIGB (phosphatidylinositol glycan anchor biosynthesis class B)
- PIGC (phosphatidylinositol glycan anchor biosynthesis class C)
- PIGF (phosphatidylinositol glycan anchor biosynthesis class F)
- PIGG (phosphatidylinositol glycan anchor biosynthesis class G (EMM blood group))
- PIGH (phosphatidylinositol glycan anchor biosynthesis class H)
- PIGK (phosphatidylinositol glycan anchor biosynthesis class K)
- PIGL (phosphatidylinositol glycan anchor biosynthesis class L)
- PIGM (phosphatidylinositol glycan anchor biosynthesis class M)
- PIGN (phosphatidylinositol glycan anchor biosynthesis class N)
- PIGO (phosphatidylinositol glycan anchor biosynthesis class O)
- PIGP (phosphatidylinositol glycan anchor biosynthesis class P)
- PIGQ (phosphatidylinositol glycan anchor biosynthesis class Q)
- PIGS (phosphatidylinositol glycan anchor biosynthesis class S)
- PIGT (phosphatidylinositol glycan anchor biosynthesis class T)
- PIGU (phosphatidylinositol glycan anchor biosynthesis class U)
- PIGV (phosphatidylinositol glycan anchor biosynthesis class V)
- PIGW (phosphatidylinositol glycan anchor biosynthesis class W)
- PIGX (phosphatidylinositol glycan anchor biosynthesis class X)
- PIGY (phosphatidylinositol glycan anchor biosynthesis class Y)
- PIGZ (phosphatidylinositol glycan anchor biosynthesis class Z (Gwada blood group))
- PLEKHA8 (pleckstrin homology domain containing A8)
- PLEKHA8P1 (pleckstrin homology domain containing A8 pseudogene 1)

Gene set: Ganglioside GD2 (d18:0/26:1(17Z))
Link: http://www.hmdb.ca/metabolites/HMDB11851
